# regulation of cell motility

Organism: Xenopus laevis
Source: Gene Ontology annotations
Aspect: biological process
Evidence codes: IEA electronic annotation

Any process that modulates the frequency, rate or extent of cell motility.

Genes annotated directly: acts upstream of or within, IEA (6):
abl2.L, crk.S, crk.L, abl2.S, ccdc125.L, ccdc125.S

Further genes annotated to more specific terms (41):
ap1ar.S, meak7.L, nsmf.S, ets1.S, cfap206.L, ctnnb1.L, lama4.L, abl1.S, srpx2.L, cfap20.S, znf703.L, gas2l2.L, gas2l2.S, crkl.S, cbll1.S, nsmf.L, thy1.L, stk10.S, vegfc.S, trim32.L, vegfc.L, plaa.S, ap1ar.L, ccr2.L, clxn.S,
lama5.L, crkl.L, fgf1.L, ptk2b.S, foxd1.L, camsap3.L, elp6.L, itgb1bp1.S, limch1.L, fgf2.L, znf703.S, pten.L, pik3cg.S, hace1.L, ets1.L, itgb3.L

Identifier: GO:2000145
Synonyms: regulation of cell locomotion; regulation of movement of a cell
Parent terms: is a regulation of locomotion; is a regulation of cellular process
Regulates: regulates cell motility
Child terms with annotated genes: regulation of cell migration (32); regulation of cilium-dependent cell motility (6); negative regulation of cell motility (7); positive regulation of cell motility (19)
